# Cowden syndrome

Organism: Homo sapiens
Source: Alliance of Genome Resources disease annotations
Evidence codes: IEA electronic annotation

A hamartoma syndrome characterized by multiple noncancerous, tumor-like growths (hamartomas) and an increased risk of certain forms of cancer, especially breast, thyroid and endometrium.

Associated genes (1):
- PTEN (phosphatase and tensin homolog): implicated via orthology, IEA based on Pten (Mmu)

Further genes annotated to more specific terms (4):
- KLLN (killin, p53 regulated DNA replication inhibitor)
- SEC23B (SEC23 homolog B, COPII component)
- AKT1 (AKT serine/threonine kinase 1)
- PIK3CA (phosphatidylinositol-4,5-bisphosphate 3-kinase catalytic subunit alpha)

Identifier: DOID:6457
Synonyms: CD; cerebellum dysplastic gangliocytoma; cerebellum dysplastic gangliocytomas; Cowden's disease; Cowden's syndrome; Cowden disease
Parent terms: is a hamartoma syndrome
Child terms with annotated genes: Cowden syndrome 1 (1); Cowden syndrome 4 (1); Cowden syndrome 5 (1); Cowden syndrome 6 (1); Cowden syndrome 7 (1)
